Short phalanx of finger
Homo sapiens, DisGeNET, all sources

UMLS: C0877165
Class: Finding

Score 0.1 to 0.3 (41):
BGN, BMPR1B, COL2A1, COL11A2, COMP, DPYS, SLC26A2, FBN1, FGFR1, GPX4, HOXD13, KCNJ2, LBR, LIFR, NHS, NPR2, DDR2, PDE3A, PDE4D, PRKAR1A, PTH1R, SMARCA2, TRPS1, GDF5, TRIP11,
LONP1, ADAMTS2, IFT140, EIF4A3, ZMPSTE24, KAT6B, RAB3GAP2, RIPK4, DYM, HHAT, PIEZO2, XYLT1, PORCN, RAB33B, SLC39A13, SH3PXD2B
